# GO0048706 embryonic skeletal system development

Organism: Mus musculus
Source: miEAA, miRWalk GO mature

microRNAs (27):
- mmu-let-7a-5p
- mmu-miR-106b-5p
- mmu-miR-124-3p
- mmu-miR-126a-3p
- mmu-miR-136-5p
- mmu-miR-140-5p
- mmu-miR-145a-5p
- mmu-miR-17-5p
- mmu-miR-181a-5p
- mmu-miR-19b-3p
- mmu-miR-1a-3p
- mmu-miR-200b-3p
- mmu-miR-206-3p
- mmu-miR-20a-5p
- mmu-miR-24-3p
- mmu-miR-297a-5p
- mmu-miR-29a-3p
- mmu-miR-29b-3p
- mmu-miR-301b-3p
- mmu-miR-324-3p
- mmu-miR-34a-5p
- mmu-miR-362-5p
- mmu-miR-425-5p
- mmu-miR-486a-5p
- mmu-miR-503-5p
- mmu-miR-7b-5p
- mmu-miR-93-5p
